Disease: Shwachman-Diamond syndrome
Species: Saccharomyces cerevisiae S288C
Database: Alliance of Genome Resources disease annotations
Description: A syndrome characterized by exocrine pancreatic insufficiency, bone marrow failure and skeletal abnormalities.
Identifier: DOID:0060479
Synonyms: congenital lipomatosis of pancreas; metaphyseal chondrodysplasia, Shwachman type; pancreatic insufficiency and bone marrow dysfunction; SDS; SDS1; Shwachman-Bodian-Diamond syndrome
Parent terms: is a metaphyseal dysplasia; is a exocrine pancreatic insufficiency; is a lipomatosis; is a Congenital Bone Marrow Failure Syndromes
Evidence codes: IEA electronic annotation; IMP mutant phenotype; ISS sequence or structural similarity

Associated genes (3):
- TIF6 (translation initiation factor 6): implicated, ISS based on EIF6 (Hsa) PMID:34413298
- SDO1 (guanine nucleotide exchange factor SDO1): implicated, IMP PMID:23792098; IMP PMID:19713223; IMP PMID:26743985; 9 more | implicated via orthology, IEA based on SBDS (Hsa); IEA based on SBDS (Hsa), Sbds (Dme), Sbds (Mmu)
- RIA1 (GTPase RIA1): implicated, IMP PMID:36009035; ISS based on EFL1 (Hsa) PMID:36009035 | implicated via orthology, IEA based on EFL1 (Hsa)
